oxidoreductase activity, acting on the CH-CH group of donors, NAD or NADP as acceptor
Homo sapiens, Gene Ontology annotations

Catalysis of an oxidation-reduction (redox) reaction in which a CH-CH group acts as a hydrogen or electron donor and reduces NAD or NADP.

Identifier: GO:0016628
Parent terms: is a oxidoreductase activity, acting on the CH-CH group of donors
Child terms with annotated genes: Delta24(24-1) sterol reductase activity (1); biliverdin reductase [NAD(P)H] activity (2); 2,4-dienoyl-CoA reductase (NADPH) activity (2); enoyl-[acyl-carrier-protein] reductase [NAD(P)H] activity (2); dihydropyrimidine dehydrogenase (NADP+) activity (1); trans-2-enoyl-CoA reductase (NADPH) activity (3); 2-alkenal reductase [NAD(P)H] activity (1); enone reductase activity (5); 12-hydroxyheptadecatrienoic acid synthase activity (3); trans-1,2-dihydrobenzene-1,2-diol dehydrogenase activity (3); 15-oxoprostaglandin 13-reductase [NAD(P)+] activity (3); 7-dehydrocholesterol reductase activity (1); Delta14-sterol reductase activity (2); Delta24-sterol reductase activity (1); very-long-chain enoyl-CoA reductase activity (2); RNA dihydrouridine synthase activity (4); polyprenol dehydrogenase (NAD+) activity (1); dolichal reductase (NADPH) activity (1); polyprenal reductase activity (1)
Aspect: molecular function
Evidence codes: IDA direct assay; IEA electronic annotation; ISS sequence or structural similarity; TAS traceable author statement

Genes annotated directly (3):
- DHCR24 (24-dehydrocholesterol reductase): enables, IDA PMID:11519011; IEA
- BDH2 (3-hydroxybutyrate dehydrogenase 2): enables, ISS; IEA
- SRD5A3 (steroid 5 alpha-reductase 3): enables, IDA PMID:20637498; TAS

Genes annotated directly: enables, IEA (5):
DHCR7 LBR PTGR1 PTGR2 TM7SF2

Further genes annotated to more specific terms (26):
- AKR1C1 (aldo-keto reductase family 1 member C1)
- AKR1C2 (aldo-keto reductase family 1 member C2)
- AKR1C3 (aldo-keto reductase family 1 member C3)
- AKR1D1 (aldo-keto reductase family 1 member D1)
- BLVRA (biliverdin reductase A)
- BLVRB (biliverdin reductase B)
- CYP2S1 (cytochrome P450 family 2 subfamily S member 1)
- DECR1 (2,4-dienoyl-CoA reductase 1)
- DECR2 (2,4-dienoyl-CoA reductase 2)
- DHDH (dihydrodiol dehydrogenase)
- DHRSX (dehydrogenase/reductase X-linked)
- DPYD (dihydropyrimidine dehydrogenase)
- DUS1L (dihydrouridine synthase 1 like)
- DUS2 (dihydrouridine synthase 2)
- DUS3L (dihydrouridine synthase 3 like)
- DUS4L (dihydrouridine synthase 4 like)
- FASN (fatty acid synthase)
- MECR (mitochondrial trans-2-enoyl-CoA reductase)
- PECR (peroxisomal trans-2-enoyl-CoA reductase)
- PTGES2 (prostaglandin E synthase 2)
- PTGR3 (prostaglandin reductase 3)
- SRD5A1 (steroid 5 alpha-reductase 1)
- SRD5A2 (steroid 5 alpha-reductase 2)
- TBXAS1 (thromboxane A synthase 1)
- TECR (trans-2,3-enoyl-CoA reductase)
- TECRL (trans-2,3-enoyl-CoA reductase like)
